Organism: Rattus norvegicus
Source: miEAA, miRWalk GO mature

microRNAs (2):
rno-miR-34a-5p, rno-miR-1-3p

microRNA set: GO0003181 atrioventricular valve morphogenesis
